# positive regulation of cardiac muscle hypertrophy

Organism: Gallus gallus
Source: Gene Ontology annotations
Aspect: biological process
Evidence codes: IEA electronic annotation; ISS sequence or structural similarity

Any process that increases the rate, frequency or extent of the enlargement or overgrowth of all or part of the heart due to an increase in size (not length) of individual cardiac muscle fibers, without cell division.

Genes annotated directly (1):
- MTPN (myotrophin): involved in, IEA; ISS

Genes annotated directly: involved in, IEA (7):
- IGF1 (insulin like growth factor 1)
- PDE9A (phosphodiesterase 9A)
- HAND2 (heart and neural crest derivatives expressed 2)
- MEF2A (myocyte enhancer factor 2A)
- ADRA1B (adrenoceptor alpha 1B)
- A0A8V0Z6Z5
- BMP10 (bone morphogenetic protein 10)

Further genes annotated to more specific terms (1):
TRPC3

Identifier: GO:0010613
Parent terms: is a regulation of cardiac muscle hypertrophy; is a positive regulation of muscle hypertrophy
Regulates: positively regulates cardiac muscle hypertrophy
Child terms with annotated genes: positive regulation of cell growth involved in cardiac muscle cell development (1); positive regulation of cardiac muscle hypertrophy in response to stress (1)
